Metergoline phenylmethyl ester
Homo sapiens, DSigDB

Evidence: text mining of abstracts

Genes named with it (1):
- HTR4 (5-hydroxytryptamine receptor 4): PMID 24950119, 22944105, 19945477, 19945477, 21475142, 24876059
